Organism: Mus musculus
Source: miEAA, GO Annotations indirect mature

microRNAs (12):
mmu-miR-134-5p mmu-miR-138-5p mmu-miR-146a-5p mmu-miR-1a-3p mmu-miR-200c-3p mmu-miR-21a-5p mmu-miR-23b-3p mmu-miR-29b-3p mmu-miR-324-3p mmu-miR-709 mmu-miR-7b-5p mmu-miR-9-5p

microRNA set: adenohypophysis development (GO:0021984)
